Organism: Arabidopsis thaliana
Source: Gene Ontology annotations
Aspect: molecular function
Evidence codes: IDA direct assay

Genes annotated directly (1):
- SAL2 (Inositol monophosphatase family protein): enables, IDA PMID:10205895

Shown not to apply (1):
- HL (HAL2-like protein): enables, IDA PMID:10205895

Further genes annotated to more specific terms (3):
- AT5G63990 (Inositol monophosphatase family protein)
- AT5G09290 (Inositol monophosphatase family protein)
- SAL1 (SAL1 phosphatase-like protein)

GO term: inositol bisphosphate phosphatase activity
Catalysis of the reaction: myo-inositol bisphosphate + H2O = myo-inositol phosphate + phosphate.
Identifier: GO:0016312
Parent terms: is a inositol phosphate phosphatase activity
Child terms with annotated genes: inositol-1,4-bisphosphate 1-phosphatase activity (4)
